TRIAP1
Homo sapiens, miEAA, NPInter mature

microRNAs (64):
hsa-miR-3201 hsa-miR-214-3p hsa-miR-4429 hsa-miR-3139 hsa-miR-1193 hsa-miR-323a-3p hsa-miR-1298-5p hsa-miR-29b-2-5p hsa-miR-922 hsa-miR-136-3p hsa-miR-4310 hsa-miR-30a-3p hsa-miR-583 hsa-miR-4306 hsa-miR-657 hsa-miR-651-5p hsa-miR-129-5p hsa-miR-497-3p hsa-miR-3159 hsa-miR-107 hsa-miR-4291 hsa-miR-300 hsa-miR-30d-3p hsa-miR-1301-3p hsa-miR-1258
hsa-miR-320b hsa-miR-1255b-5p hsa-miR-3681-3p hsa-miR-186-3p hsa-miR-770-5p hsa-miR-30c-1-3p hsa-miR-587 hsa-miR-511-5p hsa-miR-216a-3p hsa-miR-30e-3p hsa-miR-769-3p hsa-miR-622 hsa-miR-380-3p hsa-miR-320d hsa-miR-489-3p hsa-miR-4315 hsa-miR-1255a hsa-miR-381-3p hsa-miR-767-3p hsa-miR-30b-3p hsa-miR-1304-5p hsa-miR-103a-2-5p hsa-miR-563 hsa-miR-181d-5p hsa-miR-424-3p
hsa-miR-514a-3p hsa-miR-4644 hsa-miR-624-3p hsa-miR-670-5p hsa-miR-320c hsa-miR-514b-3p hsa-miR-1282 hsa-miR-302f hsa-miR-551b-3p hsa-miR-378a-3p hsa-miR-761 hsa-miR-185-3p hsa-miR-181b-5p hsa-miR-135b-5p
